# Dot1l (DOT1 like histone lysine methyltransferase)

Organism: Mus musculus
Source: RegNetwork

Targets (7):
Ccnt1, Mllt1, Mllt3, Plod1, Plod2, Plod3, Tcf4
